Palbociclib
Homo sapiens, DSigDB

Evidence: kinase inhibitor profiling, FDA panel

Targets (83):
- AAK1 (AP2 associated kinase 1): 11.0% of control activity at 10uM
- ABL1 (ABL proto-oncogene 1, non-receptor tyrosine kinase): 15.0% of control activity at 10uM; 13.0% of control activity at 10uM
- BTK (Bruton tyrosine kinase): 13.0% of control activity at 10uM
- CAMK1D (calcium/calmodulin dependent protein kinase ID): 7.3% of control activity at 10uM
- CAMK2A (calcium/calmodulin dependent protein kinase II alpha): 3.2% of control activity at 10uM
- CAMK2B (calcium/calmodulin dependent protein kinase II beta): 4.4% of control activity at 10uM
- CAMK2D (calcium/calmodulin dependent protein kinase II delta): 6.8% of control activity at 10uM
- CAMK2G (calcium/calmodulin dependent protein kinase II gamma): 11.0% of control activity at 10uM
- CDK14 (cyclin dependent kinase 14): 5.0% of control activity at 10uM
- CDK16 (cyclin dependent kinase 16): 0.2% of control activity at 10uM
- CDK17 (cyclin dependent kinase 17): 2.7% of control activity at 10uM
- CDK4 (cyclin dependent kinase 4): 0.0% of control activity at 10uM; 2.0% of control activity at 10uM
- CDK7 (cyclin dependent kinase 7): 12.0% of control activity at 10uM
- CDKL2 (cyclin dependent kinase like 2): 6.8% of control activity at 10uM
- CDKL5 (cyclin dependent kinase like 5): 1.0% of control activity at 10uM
- CIT (citron rho-interacting serine/threonine kinase): 3.2% of control activity at 10uM
- CLK1 (CDC like kinase 1): 1.2% of control activity at 10uM
- CLK2 (CDC like kinase 2): 0.4% of control activity at 10uM
- CLK4 (CDC like kinase 4): 2.0% of control activity at 10uM
- CSNK2A1 (casein kinase 2 alpha 1): 0.1% of control activity at 10uM
- CSNK2A2 (casein kinase 2 alpha 2): 0.7% of control activity at 10uM
- DAPK1 (death associated protein kinase 1): 2.4% of control activity at 10uM
- DAPK2 (death associated protein kinase 2): 2.4% of control activity at 10uM
- DAPK3 (death associated protein kinase 3): 0.5% of control activity at 10uM
- DCLK1 (doublecortin like kinase 1): 2.9% of control activity at 10uM
- DCLK2 (doublecortin like kinase 2): 2.9% of control activity at 10uM
- DCLK3 (doublecortin like kinase 3): 9.6% of control activity at 10uM
- DSTYK (dual serine/threonine and tyrosine protein kinase): 5.0% of control activity at 10uM
- DYRK1A (dual specificity tyrosine phosphorylation regulated kinase 1A): 0.9% of control activity at 10uM
- DYRK1B (dual specificity tyrosine phosphorylation regulated kinase 1B): 3.2% of control activity at 10uM
- DYRK2 (dual specificity tyrosine phosphorylation regulated kinase 2): 5.5% of control activity at 10uM
- EIF2AK4 (eukaryotic translation initiation factor 2 alpha kinase 4): 0.4% of control activity at 10uM
- FLT3 (fms related receptor tyrosine kinase 3): 2.1% of control activity at 10uM; 1.6% of control activity at 10uM
- GAK (cyclin G associated kinase): 4.4% of control activity at 10uM
- GRK7 (G protein-coupled receptor kinase 7): 13.0% of control activity at 10uM
- HIPK1 (homeodomain interacting protein kinase 1): 0.1% of control activity at 10uM
- HIPK2 (homeodomain interacting protein kinase 2): 0.3% of control activity at 10uM
- HIPK3 (homeodomain interacting protein kinase 3): 2.1% of control activity at 10uM
- HIPK4 (homeodomain interacting protein kinase 4): 6.0% of control activity at 10uM
- IRAK1 (interleukin 1 receptor associated kinase 1): 0.9% of control activity at 10uM
- JAK2 (Janus kinase 2): 0.7% of control activity at 10uM
- JAK3 (Janus kinase 3): 8.5% of control activity at 10uM
- MAP2K2 (mitogen-activated protein kinase kinase 2): 9.1% of control activity at 10uM
- MAP3K15 (mitogen-activated protein kinase kinase kinase 15): 11.0% of control activity at 10uM
- MAP3K19 (mitogen-activated protein kinase kinase kinase 19): 4.3% of control activity at 10uM
- MAP3K3 (mitogen-activated protein kinase kinase kinase 3): 4.2% of control activity at 10uM
- MAP3K7 (mitogen-activated protein kinase kinase kinase 7): 7.9% of control activity at 10uM
- MAPK10 (mitogen-activated protein kinase 10): 0.4% of control activity at 10uM
- MAPK15 (mitogen-activated protein kinase 15): 9.4% of control activity at 10uM
- MAPK7 (mitogen-activated protein kinase 7): 0.7% of control activity at 10uM
- MAPK8 (mitogen-activated protein kinase 8): 1.6% of control activity at 10uM
- MAPK9 (mitogen-activated protein kinase 9): 0.5% of control activity at 10uM
- MARK3 (microtubule affinity regulating kinase 3): 8.0% of control activity at 10uM
- MAST1 (microtubule associated serine/threonine kinase 1): 5.0% of control activity at 10uM
- MINK1 (misshapen like kinase 1): 7.6% of control activity at 10uM
- MYLK (myosin light chain kinase): 7.6% of control activity at 10uM
- NTRK1 (neurotrophic receptor tyrosine kinase 1): 6.5% of control activity at 10uM
- NTRK2 (neurotrophic receptor tyrosine kinase 2): 12.0% of control activity at 10uM
- NUAK2 (NUAK family kinase 2): 1.0% of control activity at 10uM
- PHKG2 (phosphorylase kinase catalytic subunit gamma 2): 5.0% of control activity at 10uM
- PIK3CA (phosphatidylinositol-4,5-bisphosphate 3-kinase catalytic subunit alpha): 10.0% of control activity at 10uM; 6.0% of control activity at 10uM
- PIK3CB (phosphatidylinositol-4,5-bisphosphate 3-kinase catalytic subunit beta): 7.3% of control activity at 10uM
- PIK3CG (phosphatidylinositol-4,5-bisphosphate 3-kinase catalytic subunit gamma): 6.8% of control activity at 10uM
- PIP4K2C (phosphatidylinositol-5-phosphate 4-kinase type 2 gamma): 1.0% of control activity at 10uM
- PLK1 (polo like kinase 1): 8.4% of control activity at 10uM
- PLK2 (polo like kinase 2): 14.0% of control activity at 10uM
- PLK4 (polo like kinase 4): 3.2% of control activity at 10uM
- PRKD1 (protein kinase D1): 0.9% of control activity at 10uM
- PRKD2 (protein kinase D2): 0.7% of control activity at 10uM
- PRKD3 (protein kinase D3): 0.8% of control activity at 10uM
- RET (ret proto-oncogene): 14.0% of control activity at 10uM
- RPS6KA1 (ribosomal protein S6 kinase A1): 12.0% of control activity at 10uM
- RPS6KA2 (ribosomal protein S6 kinase A2): 14.0% of control activity at 10uM
- RPS6KA4 (ribosomal protein S6 kinase A4): 3.2% of control activity at 10uM
- RPS6KA5 (ribosomal protein S6 kinase A5): 15.0% of control activity at 10uM
- SLK (STE20 like kinase): 1.3% of control activity at 10uM
- STK16 (serine/threonine kinase 16): 3.4% of control activity at 10uM
- STK39 (serine/threonine kinase 39): 6.8% of control activity at 10uM
- TAOK1 (TAO kinase 1): 11.0% of control activity at 10uM
- TAOK3 (TAO kinase 3): 8.1% of control activity at 10uM
- TSSK1B (testis specific serine kinase 1B): 8.0% of control activity at 10uM
- ULK1 (unc-51 like autophagy activating kinase 1): 3.1% of control activity at 10uM
- ULK2 (unc-51 like autophagy activating kinase 2): 0.0% of control activity at 10uM
